# Kallikrein 5-IN-2

Organism: Homo sapiens
Source: Probes & Drugs

Targets (7):
- F2 (coagulation factor II, thrombin): cellular pActivity 4.2
- KLK14 (kallikrein related peptidase 14): cellular pActivity 5.4
- KLK5 (kallikrein related peptidase 5): cellular pActivity 7.1
- KLK8 (kallikrein related peptidase 8): cellular pActivity 6.1
- KLKB1 (kallikrein B1): cellular pActivity 5.2
- NGFG: cellular pActivity 4.2
- ST14 (ST14 transmembrane serine protease matriptase): biochemical pActivity 4.6
